JUN (Jun proto-oncogene, AP-1 transcription factor subunit) (part 10 of 11)
Homo sapiens, GTRD 20.06

Method: at least one ChIP-seq meta-cluster of the factor in the promoter, -1000 to +100 bp from the transcription start site

Bound genes, continued:
SPATA25, MAMSTR, MON2, CALHM3, SLC25A16, GPN1, AC027031.1, ENSG00000274915, AL121652.1, TUBB2A, RPL6P23, RPS15AP14, CCDC9, MIR212, HYAL1, LINC01443, ALG2, AC068724.1, QARS1, LOC101927344, DLC1, IGSF3, PCGF6, ENSG00000249852, RXFP1,
TTC9, LOC101927259, ENSG00000231207, RNU6-798P, AC233280.1, MAP4K5, PSMB8, SPTLC3, FOXRED2, ENSG00000214534, XPNPEP3, AC034114.2, KLRK1, RPL13AP27, AC091151.1, ARFGAP2, LOC101928107, FCMR, ZBTB47, ENSG00000223749, ENSG00000226964, CCDC146, CAMK4, SDR39U1, LMNTD2-AS1,
TTL, GSTCD, ULK1, ENSG00000234282, ST8SIA6-AS1, AC091736.1, WDR59, KRTAP4-3, SAT1, AEBP1, ENSG00000262587, RPS20P25, SLC5A10, CCSER2, AL513327.3, MTND3P9, SOX14, COG2, FAM133GP, AL137802.2, AC127496.6, ENSG00000223650, ZFPM2, DDX1, CSRNP1,
AC010463.2, ENSG00000196826, SLC9A3P2, NIPSNAP1, ENSG00000267518, RPL36AL, ARHGAP42, MSR1, LMX1B, TPRG1, TLCD3B, HSPE1-MOB4, PARPBP, RNASEH2B, DIPK1B, OGFOD3, ENSG00000254027, KLHL32, TIPARP, AP006621.1, URB1, LOC107986277, STK26, USP7, FAM117B,
IGHV3-23, CLPP, RTL3, SSTR4, MAD2L1, SNX29P2, CNTNAP2, GMPS, PRSS48, AC025580.3, TDRD5, PDZRN3, NAGA, SNORD37, AL139280.1, ENSG00000263648, RAD1, ZNF561, MIR375, PLA2G15, TGIF2-RAB5IF, ZFAND2B, RNU6-790P, TGFB2, ENSG00000181097,
AC010761.2, LINC02205, BAG4, MCL1, FAS, LINC02990, NRIP3-DT, ENSG00000216331, ACO2, MYO3B-AS1, ENSG00000240524, AC122129.2, ENSG00000275017, KRAS, CRACDL, PECAM1, RNF7, HNRNPC, ENSG00000258691, ENSG00000228616, AC106789.1, NTM, LUC7L3, AL132655.3, LINC00922,
ANO7, LOC101929106, CTNNB1, PRPF18, TAS2R1, MAPDA, EML4, AC010336.2, MAP2K1, MIR1289-1, ENSG00000256847, GZF1, ZXDC, AL049840.6, COL4A3, ENSG00000248626, WRAP73, MEIS3P2, IMPACT, PTS, DISP1, RNU6-946P, ENSG00000283201, IFT43, SEC62,
MIR4766, ZMYM6, EMBP1, ORMDL2, ENSG00000280734, AC243547.2, SCAMP2, CTTNBP2, LOC117779438, ENSG00000275948, STUB1, ATP10D, RNU6-1115P, RPL10, GAPDHP22, ENSG00000260093, AC026316.2, MIR6797, PCDH9, MT2A, NR2C2AP, KYAT1, CCZ1P1, NTRAS, CPNE2,
ENSG00000267526, RAI1, ZNF8-DT, MAPK10, AP003059.2, SLCO1B3, TNXB, ATP13A3, OFD1, ARMH3, PITPNA-AS1, C14orf39, SLC6A1-AS1, MALAT1, IFNWP19, SNORA74A, ZNF462, KLHDC8A, AC087280.2, KCNK15, AC018552.3, RASSF7, RNA5SP378, ZFP3-DT, TADA2B,
AL450469.1, AP001922.2, STX16, RNU6-1264P, PLEKHG4B, SNHG28, MIR3972, ENSG00000278773, DDR1, ABRA, ADIPOR2, FKBP15, GIMAP1, HLA-DQA2, TOMM34, SNORA4, PMEPA1, AL031848.1, AL138885.2, ENSG00000204188, ENSG00000259564, ZFP69, PLCZ1, ZCCHC10, MSC-AS1,
TMEM115, OR11H6, ENSG00000279865, TTLL9, SIGLEC6, ENSG00000283189, PRDX2, ZBTB10, POMK, PARK7, TRAJ25, RAD54B, RPS16P4, ENSG00000277916, EXOC5, IPO4, DAGLB, NRM, NRG4, PRDM15, CD2BP2, VCPIP1, NYNRIN, RNU6-540P, RGS8,
COXFA4L3, ITIH5, IKBKE, AC006435.3, OR4N2, ASAH2B, LINC02209, FPGS, ENSG00000240793, RIBC2, MIR3065, TSNAXIP1, AC027682.4, IFT140, CHI3L2, ENSG00000256077, CMPK1, ARFIP1, TMEM131, NPHP3, LOXL1, HDHD2, CHTF8, PNMA3, KLHDC7A,
AC073655.2, ENSG00000279579, MIR6781, LHX5, VTA1, ELK1, GFPT2, SRPK1, GLS2, MATN3, HNRNPM, REEP5, ENSG00000279631, TNFSF13, ABCB6, AL365436.2, ZNF721, DDX25, CFAP95-DT, NARS2, ENSG00000274845, AL596247.1, CABP1, ATXN7L2, EID1,
MS4A14, RABL2A, ACVR1C, OTOG, TRPM6, LOC101929269, ENSG00000225122, TRBV7-4, SSTR1, ENSG00000217372, REN, SFXN2, RAB37, WDR77, AC011466.3, PIEZO1, AP001596.1, AL391335.1, LINC03021, ENSG00000274420, RNH1, KCNB2, AP000254.2, ZC3H15, ZC3H7A,
ENSG00000258653, AL353801.2, CLSTN1, ATXN3, PON1, LOC100506235, RPS6KA1, HACD4, PHLDA1, TGFBR3L, AC138057.1, ANKHD1-EIF4EBP3, CCDC81, LOC100420347, GPD1, AC127024.2, TSPAN12, ITPK1, CCER2, STEAP4, C11orf16, RNU6-928P, ADHFE1, RNU4-2, ENSG00000267278,
LRFN3, PGM2, ENSG00000228999, RAG1, RPL23AP81, RGL1, OSBPL8, LOC107986178, AL356017.1, AC009495.3, TRAJ12, AC023034.2, ATP11B, PARP11, SERPINA1, MYO10, SHPRH, LINC02688, UBALD2, ENSG00000261711, ENSG00000259621, NHP2, COPS6, LOC100128770, RAB28,
TMEM65, SAP30BP, PDK1, RPP25, ENSG00000259709, MIR151A, FEZ2, RN7SL144P, TIMM44, ENSG00000237854, COMMD8, ENSG00000164393, STX17, AC006566.1, AC092756.1, ENSG00000213731, LINC02985, SLC2A12, ELAPOR2, C1orf210, LILRA2, AMIGO3, DFFA, ERC1, GLMN,
SYNPO2L, AL121985.1, H3C10, AC138393.3, ENSG00000273674, DECR1, PAIP2, DNM1P47, SAMD8, GSC, EXPH5, DYRK1B, CAPNS1, TLE6, LINC02099, ENSG00000239985, ENSG00000243300, ENSG00000223791, OLFM1, PROC, ZNF268, TFB2MP1, AC005726.1, ENSG00000255947, PYCARD-AS1,
ENSG00000256826, RNU6-933P, ITGAL, MSI1, AF111169.1, THAP3, AC008825.1, RNU6-739P, GON4L, NRL, HDGFL3, ENSG00000235494, MTX2, HARS1, NRG2, PLEKHG2, KIFC2, PIEZO2, RPL31P17, BMS1P4-AGAP5, HOXB4, ENSG00000283627, ENSG00000214266, NDUFV2-AS1, ENSG00000231404,
UGT2B17, CHRNB4, RN7SKP56, CALM2, RPS26, RICTOR, AC114489.1, COL14A1, HSPB8, ENSG00000279880, DAXX, TAF4B, CYP4F26P, PCBD1, ZNF92, CDC42EP3, PTCD1, MIR6876, ARF5, LINC02997, ATF7IP2, RNU7-124P, HSPB3, AP005329.2, ENSG00000139656,
SIVA1, MTND2P2, AC027097.2, AC073071.1, ENSG00000267268, LINC01923, ARHGEF18, ENSG00000250350, WWC2-AS2, PLOD3, ENSG00000245970, ACTG1P25, ASH2L, ENSG00000267597, MIR7854, AC015819.2, ENSG00000180385, ENSG00000201581, SYNE2, EDAR, MYEOV, ENSG00000235201, TTC27, AC068051.1, ENSG00000258790,
AL392083.1, LINC02003, DCAF5, CCS, ENSG00000283219, ELP4, POLR2I, ENSG00000235290, AC131212.1, AC005332.1, DCLK1, RELB, ENSG00000280032, ENSG00000264176, EIF3EP1, SYNGR4, MIR942, ZNF506, FST, LOC124900275, ENSG00000258018, UBL7, HLA-G, PER1, RN7SKP145,
TMEM87A, ENSG00000272679, ENSG00000279609, JAZF1, AC133550.2, CTNNBL1, KLF17, LINC02324, C1QTNF4, MARCHF5, NME1-NME2, CSDE1, RBM17, LOC100533706, LOC124900557, ADAMTS16, AMBRA1, KCTD1, TTC29, CHD3, RFX4, ENSG00000265916, ENSG00000227307, ARFGEF2, AC063976.1,
METAP2, SDK1-AS1, GPX2, AC073657.1, NEURL3, LATS2, MTHFS, MED13, LSM14A, NUDT21, AL583722.3, PRF1, MT-ND3, LOC101927839, ENSG00000269859, IGLJCOR18, AC006116.6, SLC68A1, CNPY3, ENSG00000224324, AP001628.1, MAD2L2, MIR152, CIMIP1, TNFRSF1A,
TRAJ16, MAF, ENSG00000251159, ENSG00000272053, CUL4B, AC079075.1, RPL23AP28, TMEM67, DGAT2-DT, ENSG00000232874, MIR1237, TRPS1, TARDBP, SH3YL1, LINC02912, DCAF11, ENSG00000249494, AL031587.4, CEACAM19, CASC18, DVL1, ENSG00000279286, SF1, ATIC, PPP1R9A,
ALOX15, NDUFS4, ALK, ENSG00000279422, LINC01250, POU2F3, AC105345.1, ZDHHC6, ENSG00000204011, SMIM13, LINC01730, MMS22L, B2M, CNTNAP3C, IGF1, ZNF844, SEC14L4, GALT, LINC02288, GOLPH3, KCNJ1, KIDINS220, LOC124900316, ENSG00000274823, ENSG00000223797,
LOC100128079, VPS4A, GSE1, LOC124901409, SNHG12, ARRDC2, UNKL-AS1, AL160413.1, MT1X, ENSG00000273870, LHX6, ENSG00000258941, OGFR-AS1, LRIG3-DT, ENSG00000255581, MXRA7, LOC390332, EIF1AXP2, AL023693.1, AP1G1, RNU5B-4P, ENSG00000230091, PLIN1, GDPD5, AC004832.5,
ZNF37A, NXPH2, MIR154, AMOTL1, WTAP, C1orf226, FMC1, ST3GAL2, LINC02377, ENSG00000237758, RN7SL541P, KATNBL1P5, NQO1-AS1, AP003168.2, LCP1, RPL14P3, AL807752.2, EFCAB6, TRPC4AP, ENSG00000250999, ENSG00000257379, TXLNGY, F13B, HOMER3, RHOBTB1,
HES7, ESRG, AC090791.1, HK1, ENSG00000218986, LINC01139, CHURC1, KRT8P9, AL360268.1, ENSG00000275945, ABHD14A-ACY1, MIR1297, AP001160.2, ENSG00000233529, AC005785.1, ENSG00000216966, ZFAND2A, RN7SL76P, NDUFAF5, RNA5SP241, CBX5, ZNF473CR, AC098868.1, ENSG00000229421, KLHL25,
TRAF5, RNU6-95P, ENSG00000230284, ADCYAP1, SEPSECS, LINC01833, GRIK5, TRABD2B, ICAM3, S100A9, ENSG00000256280, COG8, C3orf70, VPS25, SLC26A5-AS1, PSMB4, LOC100419761, ENSG00000274874, AGPAT4, AL590867.1, TCP1, ENSG00000258813, TRAJ4, GMCL1, LINC02380,
MON1B, LINC01537, IER2, AC107294.3, LINC02517, AC012506.2, AC005261.2, AC055811.3, RTEL1-TNFRSF6B, RNU5A-1, AC090115.1, ENSG00000279602, NAT1, KLHDC4, ENSG00000273948, DAP3, LINC00547, ENSG00000252804, NCOR2, LINC02473, PXK, ENSG00000266397, ENSG00000240759, TLR4, TRGV5,
LINC01168, POC1A, MGST1, ADAMTS9, MIR365A, ENSG00000224256, ABCD3, SMC1A, WWC2, MYL3, AC137630.3, HSH2D, CENPV, GPS2P2, NBPF11, CPSF3, TMEM154, ENSG00000261761, ENSG00000259380, MTERF2, MYBBP1A, ENSG00000256073, HOXD3, FAM86KP, LINC02026,
AL008582.1, FAM240C, PAQR3, ENSG00000119812, FBXO15, SORBS1, FLG-AS1, LINC01192, L3HYPDH, GARS1, MIR3120, INTS4, AC005776.2, ZNF775-AS1, STARD9, STK3, AL353152.1, ENSG00000266707, NEXMIF, SNORA70G, ENSG00000158169, ENO1P3, NOVA2, AL357936.1, DNASE1,
C1orf216, FBXW4, SELENOW, ENSG00000228445, ENSG00000273084, SLC52A1, ENSG00000204183, P2RX6, ENSG00000226570, CDK12, AL583852.1, NAT10, POLR2E, NUP133, AL450306.1, CLSTN3, TMEM11-DT, ERCC6L2-AS1, BMP2K-DT, AQP4, ENSG00000224614, ACTN2, ALDH3B1, PLS3, ENSG00000267014,
LOH12CR2, MIR6737, PVR, GRHPR, RPL15P11, SEPTIN7, UQCC6, EPPK1, KRT8P37, AL513165.1, LINC01886, LENG8, CHP1, ENSG00000251529, CCP110, MIR8073, RN7SK, ADTRP, GNG3, AIFM2, KCNN2, SLC34A1, AC006058.3, SERPINB5, SLC39A5,
RN7SL744P, DLEU2, LGALSL, DCLRE1C, ENSG00000281741, PATL1-DT, CLUH, AC015909.3, TAP1, BET1L, HCRTR1, RPL21P55, UQCC1, LBR, AC104389.5, FOXM1, ZNF211, FRAS1, NEDD4, CNTN4, NSUN5P2, MIR223HG, FOS, AC007100.1, ENSG00000260404,
VPS26B, RNA5SP219, EYA4, ENSG00000241572, SKAP2, LZIC, TM4SF20, ENSG00000233509, ZNF202, AC109597.2, GHET1, CYP3A43, FAM86B3P, LYZL2, ENSG00000281420, AC018761.2, ENSG00000277966, GOLT1A, RPL26P22, NARS1, FGF8, RPL26P35, RN7SL741P, JMJD6, NDUFB8,
ANKRD36C, METTL2A, EHBP1, DGKG, NME5, MASTL, FAM227B, RNA5SP434, LINC01020, SNORD114-18, TUB, VAT1L, MEN1, ENSG00000248878, PANDAR, COX5A, MIR4462, AC010531.3, CD3D, CCR7, AC091180.3, ENSG00000248521, AC108448.1, CDCA5, RPL7AP14,
HSFY1P1, DMXL2, ACP5, DLX3, CHRD, LYRM2, EOLA2-DT, GSX2, ALKBH3-AS1, RSPH14, ENSG00000272657, MYOM3, FOXJ1, NPEPPS, ZDHHC7, FMR1-AS1, AC015911.2, ENSG00000255835, AC009139.1, EPIST, EBF1, ACSL3, CLDN11, DNAJB2, AL353708.3,
SLC17A5, SLC34A2, RBFA, SNRPB2, RUMY1, ZNF396, SNORD14A, GPCPD1, AC007849.1, IGFBP2, TTF2, PRNP, SLC1A6, AC074237.1, TXNDC12, PNMA8A, ENSG00000260213, RAPGEF4, RAB32, COPE, TMEM165, CRYBA2, SYNJ2BP-COX16, NSD3, ENSG00000229068,
SPG11, C11orf98, GDI2, ENSG00000243007, ENSG00000237263, ENSG00000279393, TMEM156, RBM28, PAQR8, AC108067.1, DPP9, KLC2, KLK11, KRTAP2-4, CIT, ACAP1, THBS1, BCAR1, LINC02391, RRAGB, ENSG00000256349, LPAR1, LAX1, CHAD, MIR574,
ZNF592, NEK2-DT, ZDHHC11B, ENSG00000256566, H2BC11, ENSG00000244560, RPL7L1P8, GAD1, PTDSS2, ENSG00000234233, LPAR3, DHRS13, MRFAP1L2, WDR7, E2F7, ASPSCR1, ENSG00000204003, PPP3R1, AIP, PAFAH2, AMT, AC087627.1, HCG18, AC018755.4, PPP1R11,
MYL6B, ENSG00000228274, SPATA31H1, RAB1B, PCYOX1, ENSG00000214189, RERG, ZNF233, RNU6-693P, ENSG00000268163, P2RX4, TSFM, STXBP5, MAP3K1, MIR3174, CDK2AP1, ENSG00000260488, ABTB1, LINC02223, AC243960.1, DIABLO, TRPM7, MIR193B, MIR4437, SPACDR,
AC012511.1, AC092675.1, LCA5L, ENSG00000227438, ENSG00000267689, ZNG1B, HOXC13, CXCL10, GTF2E2, ENSG00000231113, GRAMD1B, PLA2G4E, AP000640.1, LBHD1, EIF4A3, CASZ1, ANKRD33B, FAP, AC104564.4, AC008703.1, TP53INP2, A1CF, NCK1, MYCT1, LINC00592,
ZNF329, RNU6ATAC, CD37, KLRG1, ENSG00000270896, JMY, ENSG00000230918, SVIL, P2RY2, WT1, RAB4B, RPL17P36, PCDHGB9P, TSPAN17, ARFGAP3, MAPK12, H3C6, LOC105372244, LSP1P4, HEBP1, RIBC1, SLC35G2, CASD1, AC008957.3, AL163953.1,
SLC35B4, RPL6P31, DYNLL2-DT, ARRB2, ANKRD36BP2, SNORA14A, PRSS56, SRSF2, PFAS, ARL6IP1, IFNLR1, RINT1, INTS15, ENSG00000267676, ENSG00000283179, PKD1P2, ENSG00000219992, CREB3L4, LOC124903372, MIXL1, KCNIP4, VWA5B1, ITPR2, DENND1B, ENSG00000273961,
ZDHHC8BP, KLHL33, ENSG00000237719, LOC93429, BLVRB, CIMAP1B, C1QA, ENSG00000267385, RN7SL262P, RPP25L, FGB, ZNF616, SPATA6L, LCA5, RMDN2, NKILA, AP000763.4, TYK2, DPEP1, ASTE1, SMIM12, SLC25A22, RNU6-1181P, MIR1208, BNIPL,
RAB26, SMC6, RADX, URI1, SLC38A6, SNX13, GOLGA4, RNU7-97P, UNC119, ENSG00000260991, PGAM5, ENSG00000255128, AL356441.1, CES4A, MIR5694, MIR4767, THSD1, LINC02310, PSMD5, ATP6V1G1, STK4, ZDBF2, SPDYC, AC025031.4, RHBDF1,
LOC105371335, ZFPM1, SYPL1P2, GVINP1, ENSG00000272145, MIR3163, ARSL, CCDC30, ARL13B, AC022154.1, MIR7-3, ENSG00000279821, HCN2, AC135048.3, TTC33, COL16A1, TECR, BMP4, RNA5SP328, SBDSP1, REEP1, AC009127.1, AK5, RNF135, NSD2,
GAL, DIS3L2, ABCC2, AP003465.2, NMNAT1, CDKL3, USP34-DT, TM4SF1-AS1, TAF6, RPL37AP9, AC009971.1, ING5, ZYX, PHYHIP, ST3GAL3, ANKMY1, AC245041.2, ZNF25, LOC101928782, OGDH, GLT8D2, RNF25, NRBP1, LOC124900193, LOC285638,
DNM1P46, ENSG00000283251, VPS13A-AS1, MLYCD, RBMS3, ZNF264, TMEM208, ATG4C, AL035427.1, ITGB2, RAMP1, MIR205HG, ZNF782, NUDT8, ENSG00000225774, MIR30E, ARAP2-AS1, CBR1, POFUT2, AL136164.4, SNX25, C11orf97, AQP1, ZNF839, FAM204A,
PTPN12, RPL21P125, AJM1, AC090607.5, AP000879.1, AC020651.1, TBC1D25, ENSG00000123870, PKP4-AS1, N4BP2, ENSG00000196741, AL358473.1, GPBP1, ADPRM, DEDD, ENSG00000259319, RAB23, ANKRD13B, NEMF, ARPC5, AC019211.1, ENSG00000272172, ERVH48-1, FEM1C, FEZF2,
PAWR, PPP1R9B, AZIN2, NUP85, CCDC194, OCM, ZNF831, ENSG00000260669, MTMR4, TRAM2-AS1, FBXO10, PRMT9, FGFR2, PIGO, RPS10P26, FAM156A, TM7SF2, MED12L, MIR570, BTBD19, H4C5, GALNT8, ABHD15, CARD19, AC003991.1,
MOB1B, SENP7, AC093523.1, MIR592, RNU1-49P, CDC37L1, H4C3, SGO1P1, FHIP1B, ENSG00000246889, LDLR, LTF, ENSG00000231894, ICMT, AL078605.1, UPK3A, EGLN3, MIR4716, EIF2B5, TEX14, PCK2, TRMT6, EFL1, AL390195.1, ENSG00000260443,
AC011491.3, RUBCNL, PUS3, ANO4, BUD13, ENSG00000231441, AL133304.1, AC026320.1, CD274, CAPN12, MIR1538, CTDSPL2, ENSG00000216775, ENSG00000259557, VWC2L, SIX2, SPATA4, TVP23C-CDRT4, ENSG00000244573, TMEM161B-DT, AC092142.2, TADA3, MIR4530, PTPRA, CCDC163,
FRMPD2, ARPC4, ARHGEF39, SLC39A1, METTL26, TRIM54, MTDH, PELI1, RPL36AP14, AC020907.4, DND1, ANAPC5, RPL5P28, DNAJC11, USP45, FAM193A, LINC00662, ZBTB44-DT, PGM5P3-AS1, NEDD8, RNU6-431P, SCARA5, ADAM11, LGALS1, RALY,
CFAP184, LOC105379030, RNF214, AC010325.2, NCOR1, LINC00602, DNMBP-AS1, GREB1L, RNA5SP45, VRK1, RPL5P11, ZNF814, PHOSPHO2, ARRDC3-AS1, C16orf86, PEX11A, PHF20L1, H2BC10, RPL23AP77, TMEM196, TEX264, PRRX1, ENSG00000257303, HECW2-AS1, ENSG00000275348,
MIR4536-1, ENSG00000254106, SPDL1, PAWRP1, PLCG1, ATG7, DTX3, ZNF578, ENSG00000277013, PADI1, VAPB, TMEM51-AS1, MRPS17, ZSCAN25, ENSG00000243402, METTL17, RPL21P100, CDH3, HLCS, LINC03135, FAM204CP, RPL4, SNHG33, ENSG00000272647, ENSG00000228262,
RPL4P5, ENSG00000249590, PYCR3, AC139887.1, RGS14, LOC105374780, ENSG00000225808, MKRN2, PARP4, LOC101929227, CCDC70, IGKV1-6, DNAJB14, PLA2G1B, RNU6-658P, DIRC3, GMEB2, ENSG00000224208, KRT87P, NRDE2, STKLD1, ENSG00000264668, MRGPRX7P, DZANK1, ANKIB1,
PPAN-P2RY11, ENSG00000274944, ENSG00000258215, SNORD6, MIR583, SEC61G-DT, SOX5-AS1, AC108099.1, AC135166.1, ENSG00000279391, DNAI3, ALDH1B1, ENSG00000279572, RAPGEF6, AL136985.2, ADORA1, GGTA1, DCX, PRUNE2, LOC105372725, BSG, SPSB3, BCAS4, PHC2, ENSG00000246596,
LRBA-AS1, AC104036.1, STAM2, ENSG00000274225, NKAPD1, ATPAF1, AC006449.6, NFKBIB, PROP1, ENSG00000277757, ENSG00000279035, BUB1, SAMD4A, ADGRB3, PDCD6, ENSG00000264907, B3GLCT, NENFP1, AC008808.2, MYT1L, CDIN1, CIDEB, AP003469.3, RHBDL1, GATAD1,
TMEM191B, PIGT, TYROBP, GORAB, NLGN4Y, SLAMF8, FBXL22, MIR3646, TMPRSS15, MIR3188, ENSG00000137843, AP003467.1, IGFL2-AS1, CCDC186, LOC124901861, ENSG00000228242, RASA1, GAB3, ZC2HC1B, CCDC3, TEX50, RBL2, ENSG00000271443, GPHA2, STOM,
THUMPD3, RPL17, AC023632.5, SNORD114-27, ENSG00000238220, ZNF574, ZNF691-DT, ERP27, LOC124900198, LRATD2, PLAC1, SALL1, CCNF, BMPR2, AC009229.3, RUSC2, CPVL-AS2, BCL9L, ELN-AS1, ENSG00000277782, VGF, PLPPR3, AP001157.1, NSA2, PRKG1,
ARL6IP6, CHMP4C, LINC01944, SNORD12, RNY1P1, EREG, RNU6-883P, BORCS8, LINC02753, GCNA, AC010976.1, PIK3IP1, LOC101929657, PCCB, ENSG00000260572, COL12A1, AL022328.1, MTMR9-AS1, DERL2, RN7SL283P, RPS12P13, AL392046.1, TBC1D21, ENSG00000262294, GIMD1,
ENSG00000257327, DNAJC1, ENSG00000280265, AL136115.1, ZMYND19, ZMYM2, RNU7-11P, ENSG00000251279, AL139230.1, GPAA1, ZNF615, ENSG00000233081, ENSG00000205361, AP000864.1, TOP2A, ENSG00000236318, PICART1, RNU6-1091P, AL139120.1, AC145207.2, ENSG00000237775, CNST, MIR6851, FRG1BP, TMEM97,
TRBJ2-3, WNT3, ENSG00000283580, RNU5A-8P, CDC42, SNORD43, ASPM, ENSG00000279369, LINC01204, MAP3K2, PRR29, CACNG2, DUSP6, BOLA2P3, ENSG00000257155, BCAR4, SDC2, SGF29, ENSG00000279878, AC008676.1, RRP7A, GID8, ENSG00000225511, ENSG00000253720, MTMR9,
SRI, PXDNL, ENSG00000250346, CIDEA, RNU6-1068P, ENSG00000263189, FRMD8, AL163192.1, SNTN, AC133106.1, FDX2, SCP2, MIR1273C, TUBAL3, RPL37A, RBPJ, SELENOM, ENSG00000280211, AC124067.1, ENSG00000223884, ENSG00000283515, ENSG00000252284, AL359979.1, KCTD13, PLXDC2,
ENSG00000259632, ERI2, FUT9, ENSG00000280426, SPAG1, RNA5SP44, ENSG00000276514, LINC02730, KATNAL2, DHRS12, PRSS30P, ZNF165, IRF2-DT, LARP1, AL513218.1, POLR2J2-UPK3BL1, PIH1D2, WDR11-DT, ENSG00000263212, THY1, LOC101926964, DNM1L, AC091043.1, LINC02130, MYL5,
GPR176-DT, SEC61A2, C15orf40, MAPK1, GPR162, RDM1, LYZL6, NOX3, TMIGD3, PSMB1, APOL1, TMEM106B, KANK2, TMOD1, SC5D, ENSG00000231881, AC092535.4, PODXL2, NDUFS8, RPL3P4, ENSG00000270781, ENSG00000280168, CST6, DHX9, MRPL28,
PKP2, NEAT1, LINC01258, EIF3J, CXXC4, ATP8A1, AP003174.1, SNRNP200, CT45A10, ENSG00000218428, RBM18, AC093484.2, AP006545.1, SH3RF2, UBE2F-SCLY, ENSG00000274775, LACTB2, RRAS2, SELP, ENSG00000260910, SLBP, TNFRSF11B, BNIP3L, LINC02987, LSS,
ARPC3, ATP5MGP3, ENSG00000232857, PBX4, SYNE3, EMC6, ENSG00000258077, SLC23A1, LOC124900240, EFCAB8, MIR4762, RN7SL861P, FSBP, AC018767.2, ENSG00000280151, PKN3, IL12A-AS1, TRMT61B, STBD1, EOLA2, PPP2R2C, ENTPD7, AC139493.2, ENSG00000184012, ENSG00000259346,
CS, FAM124A, SLC30A7, ENSG00000111780, MIR4522, CDKAL1, MFSD8, AC124276.1, CDC27, NCEH1, GATA3-AS1, TNIK, TRIM25, IL1RN, DET1, AC040170.1, B4GALNT2P1, SDSL, NAGPA-AS1, ENSG00000233203, HAUS4, ENSG00000262903, CMC2, ENSG00000256377, CDH8,
EXOC6B, ENSG00000257477, SLC30A6-DT, ENSG00000260469, ENSG00000226965, MYBL2, ENSG00000280161, PRDM6, TGS1, ENSG00000229046, HES4, ENSG00000259843, STK11, VDAC1P13, ENSG00000250257, ZNF701, PLSCR2, AC025175.1, NDUFS5P1, TFF2, SUGT1P4-STRA6LP, ENSG00000272162, AP005137.2, ENSG00000260450, STXBP3,
AL450468.2, ENSG00000233664, ENSG00000232355, OPLAH, MEIS2, ENSG00000282206, CEBPG, TMEM234, TRAM2, NID2, ACTRT3, GCLM, AC145207.7, KIFC3, MTFMT, SCO2, FARS2-AS2, APOBEC3D, ENSG00000215380, AL356859.1, CRPP1, MOCS2, AC016866.2, NFASC, ZSWIM5,
IL22RA1, SLC25A5, AC044839.2, POFUT1, MIR3196, EHHADH, KHNYN, IFT27, LAMTOR5, ARHGEF15, ENSG00000275613, PHC1, CEP170, LINC02076, IFNGR2, SOS2, ENSG00000228393, RPS29P23, ENSG00000231579, SLMAP, SPNS2, LOC124903629, TXNDC15, FAM199X, ENSG00000276960,
ENSG00000242244, ZEB1-AS1, ENSG00000253822, CENPE, ALG8, HMGCS1, RAB30, AL035404.2, ABCC6, GPR89P, PEX14, PURPL, S100A1, FNIP2, TBX3-AS1, PCDH12, SLC23A2, ENSG00000258130, SPIRE1, MIR6867, CCDC198, ENSG00000282840, METTL21EP, ENSG00000250971, PNPLA6,
MBTPS1, PHB2, GPR37L1, H2BC14, RAPH1, SCAMP1-AS1, CYP24A1, SNORA70, PROX1, ATP6V1E2, SERPINB9, AC108488.1, ATOSA, YTHDF1, LINC02388, SLC16A8, LTBP1, AC010320.1, ENSG00000237786, GNAS-AS1, ENSG00000260742, MIR3660, PRPS2, RN7SKP238, MOGS,
SBK1, TIMM29, UGT2A2, LINC00898, KCP, SMPD4P1, OSBPL11, SMARCA1, VCF2, ERLIN1, RASA2, PPP2R1B, KPNA2P1, ARMCX2, OR1F2P, PLPBP, CCDC68, TEX30, LNCMB2, AL137071.1, PCM1, ENSG00000272734, CEP83-DT, ENSG00000224311, AC073316.1,
DAGLA, R3HDM1, KDM5D, AC012313.7, SRSF11, SPOPL, AC012181.1, ENSG00000267477, ZBED5-AS1, RPS8P1, TMEM108, PIF1, SPAG5, INSYN2B, AL357518.1, AC008764.6, WIPI1, STRC, S100A10, VAMP1, ENSG00000231933, ENSG00000243538, RANGAP1, CLMP, ENSG00000239395,
ENSG00000282527, IHO1, AP2B1, ENSG00000267194, UTP23, ENSG00000226558, RAP1GAP, LINC02145, AP001453.1, DDOST, RAB14, CCL7, ZNF594-DT, ENSG00000225935, DENND1A, MGC27382, RB1CC1, MLANA, ENSG00000258694, UBXN2A, LINC00254, MICU2, EDNRA, ENSG00000250103, AQP5-AS1,
ENSG00000272523, CDR2L, CHRNA9, ASAH1, HOXC-AS1, ENSG00000225992, HCN1, ELP6, ENSG00000232799, LOC115308161, SMIM29-AS1, CHFR, ARAP1, LOC102723670, MYRF, ZER1, SLC28A1, MIR3200, ENSG00000235586, TMSB4XP4, TRIM40, DDX6, RUNDC3A, LMTK2, DPYSL2,
LINC02906, ABHD18, ENSG00000253196, ENSG00000249149, PIGK, RN7SL411P, UBAC2-AS1, MAP2K5, EXOSC8, MIR3180-5, ENSG00000234703, ENSG00000236751, FASTKD2, ENSG00000240774, ENSG00000260747, FEM1B, APRG1, SYNJ1, ENSG00000257924, GSK3B, PRKD1, VIPAS39, ABCC12, MIR6881, ATG101,
AC026316.3, EPB41, ACTR10, ENSG00000241990, RPS23, THADA, PPIEL, WIPF3, ENSG00000263749, ENSG00000218902, ENSG00000258285, AC122683.1, ENSG00000253798, MARCHF10, SNORD24, ENSG00000270433, AC012557.1, WT1-AS, BBIP1, TIGD2, MTRR, PARL, AL844908.2, ENSG00000259569, AL645924.1,
SLC50A1, SRSF6, ENSG00000223803, SLC16A10, BCAN, USB1, LGALS2, COMMD3, SLC16A1, ENSG00000258623, SAA1, PA2G4, CNPY2, AL450327.1, ZNF56P, ENSG00000264659, DNAJC27-AS1, SETD6, ENSG00000266959, NALF1, FAAP24, RNU2-42P, ENTREP1, ENSG00000229758, PART1,
AL138760.1, PDPN, ZFYVE27, GPR156, BLOC1S1, RNU11-5P, ZSWIM2, ALKBH2, AL358115.1, SYNJ2, ENSG00000281192, RN7SKP185, CTLA4, LMF1, PI3, IL1R1, POU5F1, LOC124904242, PRR35, WAC, UPK3BP1, ENSG00000269421, TRAJ3, MIR4271, ENSG00000249743,
NSUN4, SHC1, MIR124-2, AP4E1, ABCB4, CYREN, PCNX4-DT, RNU6-570P, FCGR2A, AC008758.2, C1orf35, TPX2, NEPRO-AS1, ENSG00000204121, ENSG00000237004, NFU1, LOC105379327, ZBTB2, AC139149.1, NCKAP1L, TGIF1, VRK2, C3orf80, ENSG00000237265, ANKRD62,
LINC03062, ENSG00000280003, SANBR, SNAPC1, SLC40A1, AL513314.1, AC026401.2, LOC128071543, ENSG00000270512, DYNC2I2, ENSG00000227177, AF038458.2, SLC22A11, RPP21, AL121672.3, AC104564.5, MIR7849, NKD2, SLC22A4, CTBS, ENSG00000267532, SPINDOC, LINC01409, ENSG00000274721, ENSG00000232690,
NTRK1, UBE2L3, PPP4R4, AL021578.1, LINC00863, LIN52, ABCF2, AC092265.1, LINC01233, TLE4, GJA3, CCNA1, GPI, EEF2K, RPAP1, SUSD2, HSPA9, ACTB, CDKN1C, DZIP3, PRRG3, ERLN, RNY4, ENSG00000232494, EXOC7,
NUP98, MYPN, CCN4, AARS2, AC008115.2, LRRTM2, ENSG00000230138, ACBD5, MAP7D2, RUFY3, TFAP2E, SSR3, RNU6-12P, CYP1B1-AS1, CDYL-AS1, RFC4, ENSG00000230124, SERPINE1, KREMEN1, TEX53, COL9A3, RGS12, ENSG00000232983, MIR137HG, PPP4R3A,
KPNA4, CLEC11A, CDH8-AS1, ZNF654, ANKRD20A5P, ENSG00000280022, ENSG00000269646, DRP2, CRYAB, ATP2B1-AS1, EEF1A1P25, ENSG00000256500, ENSG00000182257, LINC01012, ENSG00000225720, COL4A2-AS1, OGFR, ENSG00000231743, PITPNM2, ENSG00000234219, NUP35, FBXO39, TRIM67-AS1, ENSG00000229431, LPL,
Z93241.1, SFXN4, BICRA, LINC01775, ARSA, MAG, BEX4, PPIG, UQCRC1, HEATR3, SLC25A53, MRPL1, ENSG00000279576, TBILA, PRMT7, ZKSCAN1, ENSG00000240216, ENSG00000272170, AL117341.1, MRPL22, ENSG00000283528, TPRXL, SYNPO, TRBV27, ATP6V1E1,
SLK, CFAP298, LOC791091, TKFC, NAA40, PRKAB1, CROCCP2, STK32C, ENSG00000269148, NOS1, GXYLT1, HSPB7, IGLV3-22, HOGA1, AC126773.6, ADGRG5, THAP7, TUBG2, AKT1, CPAMD8, CCDC148, ENSG00000232406, LINC02609, C8G, TYRO3,
ASB18, VWDE, PPA1, CDCA4P1, ENSG00000223457, SSH3, SSR2, ENSG00000249352, ZNF274, SYNCRIP, AC124283.1, LINC02518, ACADS, AC022784.6, BTG2, SLC9A7P1, AC087239.1, HFE, C16orf95-DT, AL137230.1, ENSG00000280354, AL589990.1, ENSG00000245552, INA, USP49,
HOXD8, TNIP1, VEZT, PLEKHA8, BEND3, AC234778.2, ENSG00000233263, CDCP1, ENSG00000213400, SETD2, SAAL1, RPS4XP16, SNX27, GUCY1B1, ZNF575, SYNGR3, PALM, TRIML2, VAMP8, SYNM, PCP2, ENSG00000259020, ENSG00000233590, ADPRH, ENSG00000199480,
TAGLN2, DDX39A, CMTM6, ENSG00000258611, USP27X-DT, AC009630.2, PPM1B, ENSG00000258718, TEKT3, ENSG00000229519, MIR9-1HG, AC021087.4, ENSG00000271758, ITPKB, CSTF2, ODR4, AL732314.6, MERTK, TMEM254, AL603840.1, PCDHB1-AS1, NUP50, ENSG00000266794, ZNF552, FOCAD,
MIR339, ENSG00000254732, RNF216P1, DHX57, EGF, SIGLEC17P, ACKR3, MIR4421, GNAO1-DT, DCDC2C, SULF2, MTCO1P14, MRPL20-AS1, ATXN7L1, BPNT1, AC122719.2, ENSG00000214581, GLUD1P2, ENSG00000228020, SNRPG, ENSG00000261348, TMCC3, TMC6, TH, KCNJ6,
XCL2, MIR6515, ALDH1L1, ENSG00000272146, MIR7106, SLC35F6, ENSG00000259910, RNA5SP38, NFIA, AC068295.1, STEAP1, HEXA, CFAP43, FIP1L1, COX6CP5, CAPZA1, CRYGC, ATP6V0B, PANK1, CRY2, NR1H2, ENSG00000225549, SLC12A4, PCDHGA1, SLN,
RILP, MRTFB, GEN1, ENSG00000251521, AC092112.1, CEP135, PLEKHJ1, AL445645.1, ATRAID, DUXAP11, TMEM44, SLC4A7, AL033528.2, GCSAM, AL139412.1, CIB1, KIF20B, ENSG00000240535, VCL, H4C2, RNLS, ENSG00000261437, CDK8P1, MRPS9, TAFA4,
SLURP1, CERK, AL357172.1, GLI4, SNORD14D, H1-2, ENSG00000236818, AC027045.2, DTD1, AC008897.2, SNORA63B, FAM76A, RPL32P27, C11orf71, RABGAP1L, ARL17A, ZFR, ENSG00000232917, MICOS10-DT, CCDC102A, HIGD1AP13, MIR6860, AL161669.3, NSRP1, CAPRIN1,
NIBAN1, COL18A1, IGKC, CDK19, ANGPTL4, RPL17P6, RNF44, PGM2L1, GTF2H2C, MIR4706, MIR6124, AP002383.2, USP24, P3H4, TBCK, UBALD1, PTGDS, ENSG00000228683, ENSG00000214669, AP001178.3, POLR1H, SPMIP4, UTP18, CCT6P1, LOC730668,
MT-CO2, ENSG00000253677, ENSG00000232298, AFG3L1P, UBA3, AP005264.4, TRIM60P14, PCCA, CHD8, PISD, RNU2-32P, HIBADH, ZBTB42, INTS5, DENND2A, RPL21, LRRD1, TSG101, LURAP1L, RHOQ-AS1, CEL, CFAP126, SELE, MAML3, NR0B1,
ENSG00000274605, ENSG00000232912, ENSG00000232756, ENDOD1, ENSG00000266865, MIR3189, BX005266.1, NUP210P1, LINC01852, SLC26A1, LRP5L, ENSG00000279527, WDFY3-AS1, TLN2, TNF, PCSK7, LINC02358, AC127459.1, BDH2, ENSG00000234383, EMP3, MIR3684, LINC01336, AC073878.2, ENSG00000267630,
LOC124900201, HSPA5, IMMP1L, ENSG00000267168, PARP16, TOP1, ENSG00000255254, ERCC6L, ALPK2, ZNF548, ENSG00000230910, COPZ2, ZNF582, ST6GAL1, ZNF84, ENSG00000256417, ENSG00000260000, ST7-AS2, UBN1, SNTA1, SLC35A4, MYCBP2, SLC35A3, JCHAIN, SWAP70,
RNF183, H1-3, RNASEK-C17orf49, ENSG00000175170, GOLM2, TLE3, ARFGEF3, ZFAND2A-DT, MCIDAS, LBX1, LINC02025, ENSG00000259287, PPIL3, AP001007.3, MRPS26, DDX11L2, LOC644169, LOC101927608, WASL, AC243654.3, AL590822.1, EPM2A-DT, MTA1-DT, ENSG00000227813, CRTC3-AS1,
MAPT-IT1, TMEFF1, ANKRD22, KCNIP2, DGKA, LINC01711, FABP5, AP003071.1, AC012456.2, ENSG00000260209, ENSG00000255356, ENSG00000255439, ENSG00000258592, POLE3, ENSG00000225138, CRCT1, AP002761.4, DCANP1, NDUFA2, TEX52, ENSG00000183586, AC018521.3, ZNF169, ENSG00000255951, MIR302A,
HOXC10, NDRG3, FBP1, ENSG00000253618, BEAN1, AC005100.1, HIGD1B, ENSG00000227160, CDS1, RPS7, RNF103, EP400, PRKACB, ENSG00000269388, YWHAB, FIGNL2-DT, LOC124900559, FGF19, ENSG00000269954, GJB2, IL27RA, PEX10, SELENOI, CEACAM8, LINC02747
